# growth factor dependent regulation of skeletal muscle satellite cell proliferation

Organism: Homo sapiens
Source: Gene Ontology annotations
Aspect: biological process
Evidence codes: IMP mutant phenotype

Any process that modulates the frequency, rate or extent of satellite cell proliferation; dependent on specific growth factor activity such as fibroblast growth factors and transforming growth factor beta.

Genes annotated directly (1):
- FGF2 (fibroblast growth factor 2): involved in, IMP PMID:18602469

Identifier: GO:0014843
Parent terms: is a regulation of skeletal muscle satellite cell proliferation
